Organism: Rattus norvegicus
Source: Alliance of Genome Resources disease annotations
Evidence codes: IEA electronic annotation

Associated genes (108):
- Abcb1a (ATP binding cassette subfamily B member 1A): implicated via orthology, IEA based on ABCB1 (Hsa)
- Abcb1b (ATP-binding cassette, sub-family B member 1B): implicated via orthology, IEA based on ABCB1 (Hsa)
- Ada (adenosine deaminase): marker via orthology, IEA based on ADA (Hsa)
- Adipoq (adiponectin, C1Q and collagen domain containing): marker via orthology, IEA based on ADIPOQ (Hsa)
- Akt1 (AKT serine/threonine kinase 1): implicated via orthology, IEA based on AKT1 (Hsa)
- Alox5 (arachidonate 5-lipoxygenase): implicated via orthology, IEA based on ALOX5 (Hsa)
- Atf3 (activating transcription factor 3): marker via orthology, IEA based on ATF3 (Hsa)
- C3 (complement C3): marker via orthology, IEA based on C3 (Hsa)
- Ccl1 (C-C motif chemokine ligand 1): implicated via orthology, IEA based on CCL1 (Hsa)
- Ccl12 (C-C motif chemokine ligand 12): implicated via orthology, IEA based on CCL2 (Hsa)
- Ccl2 (C-C motif chemokine ligand 2): implicated via orthology, IEA based on CCL2 (Hsa)
- Ccl5 (C-C motif chemokine ligand 5): implicated via orthology, IEA based on CCL5 (Hsa) | marker via orthology, IEA based on CCL5 (Hsa)
- Ccr5 (C-C motif chemokine receptor 5): marker via orthology, IEA based on CCR5 (Hsa)
- Cd14 (CD14 molecule): marker via orthology, IEA based on CD14 (Hsa) | implicated via orthology, IEA based on CD14 (Hsa)
- Cd163 (CD163 molecule): marker via orthology, IEA based on CD163 (Hsa)
- Cd1d1 (CD1d1 molecule): implicated via orthology, IEA based on CD1D (Hsa)
- Cd209a (CD209a molecule): implicated via orthology, IEA based on CD209 (Hsa)
- Cd209al1 (CD209a molecule like 1): implicated via orthology, IEA based on CD209 (Hsa)
- Cd209al3 (CD209a molecule like 3): implicated via orthology, IEA based on CD209 (Hsa), CLEC4M (Hsa)
- Cd209c (CD209c molecule): implicated via orthology, IEA based on CD209 (Hsa)
- Cd209d (CD209d molecule): implicated via orthology, IEA based on CD209 (Hsa)
- Cd209e (CD209e molecule): implicated via orthology, IEA based on CD209 (Hsa), CLEC4M (Hsa)
- Cd209el1 (CD209e molecule like 1): implicated via orthology, IEA based on CD209 (Hsa)
- Cd274 (CD274 molecule): marker via orthology, IEA based on CD274 (Hsa)
- Cd36 (CD36 molecule): implicated via orthology, IEA based on CD36 (Hsa)
- Cd40lg (CD40 ligand): implicated via orthology, IEA based on CD40LG (Hsa)
- Cd86 (CD86 molecule): marker via orthology, IEA based on CD86 (Hsa)
- Chit1 (chitinase 1): marker via orthology, IEA based on CHIT1 (Hsa)
- Clec4m (C-type lectin domain family 4 member M): implicated via orthology, IEA based on CLEC4M (Hsa)
- Crp (C-reactive protein): marker via orthology, IEA based on CRP (Hsa)
- Cxcl10 (C-X-C motif chemokine ligand 10): marker via orthology, IEA based on CXCL10 (Hsa)
- Cyba (cytochrome b-245 alpha chain): implicated via orthology, IEA based on CYBA (Hsa)
- Cyp27b1 (cytochrome P450, family 27, subfamily b, polypeptide 1): implicated via orthology, IEA based on CYP27B1 (Hsa)
- Ddit3 (DNA-damage inducible transcript 3): marker via orthology, IEA based on DDIT3 (Hsa)
- Dusp14 (dual specificity phosphatase 14): implicated via orthology, IEA based on DUSP14 (Hsa)
- Dusp14l1 (dual specificity phosphatase 14-like 1): implicated via orthology, IEA based on DUSP14 (Hsa)
- Egfr (epidermal growth factor receptor): implicated via orthology, IEA based on EGFR (Hsa)
- Ereg (epiregulin): implicated via orthology, IEA based on EREG (Hsa)
- Fcgr1a (Fc gamma receptor 1A): marker via orthology, IEA based on FCGR1A (Hsa)
- Foxp3 (forkhead box P3): implicated via orthology, IEA based on FOXP3 (Hsa)
- Gbe1 (1,4-alpha-glucan branching enzyme 1): implicated via orthology, IEA based on GBE1 (Hsa)
- Gbp5 (guanylate binding protein 5): marker via orthology, IEA based on GBP5 (Hsa)
- Gstm1 (glutathione S-transferase mu 1): implicated via orthology, IEA based on GSTM1 (Hsa)
- Gstm2 (glutathione S-transferase mu 2): implicated via orthology, IEA based on GSTM1 (Hsa)
- Gstt1 (glutathione S-transferase theta 1): implicated via orthology, IEA based on GSTT1 (Hsa)
- Gzma (granzyme A): marker via orthology, IEA based on GZMA (Hsa)
- Havcr2 (hepatitis A virus cellular receptor 2): marker via orthology, IEA based on HAVCR2 (Hsa)
- Ido1 (indoleamine 2,3-dioxygenase 1): marker via orthology, IEA based on IDO1 (Hsa)
- Ifng (interferon gamma): implicated via orthology, IEA based on IFNG (Hsa)
- Ifngr1 (interferon gamma receptor 1): implicated via orthology, IEA based on IFNGR1 (Hsa)
- Ifngr2 (interferon gamma receptor 2): implicated via orthology, IEA based on IFNGR2 (Hsa)
- Il12rb1 (interleukin 12 receptor subunit beta 1): implicated via orthology, IEA based on IL12RB1 (Hsa)
- Il13 (interleukin 13): marker via orthology, IEA based on IL13 (Hsa)
- Il15 (interleukin 15): marker via orthology, IEA based on IL15 (Hsa)
- Il17a (interleukin 17A): implicated via orthology, IEA based on IL17A (Hsa)
- Il17f (interleukin 17F): implicated via orthology, IEA based on IL17F (Hsa)
- Il18 (interleukin 18): marker via orthology, IEA based on IL18 (Hsa)
- Il1b (interleukin 1 beta): implicated via orthology, IEA based on IL1B (Hsa) | marker via orthology, IEA based on IL1B (Hsa)
- Il1rn (interleukin 1 receptor antagonist): implicated via orthology, IEA based on IL1RN (Hsa) | marker via orthology, IEA based on IL1RN (Hsa)
- Il23r (interleukin 23 receptor): implicated via orthology, IEA based on IL23R (Hsa)
- Il27 (interleukin 27): implicated via orthology, IEA based on IL27 (Hsa)
- Il4r (interleukin 4 receptor): marker via orthology, IEA based on IL4R (Hsa)
- Il6 (interleukin 6): marker via orthology, IEA based on IL6 (Hsa)
- Il6r (interleukin 6 receptor): marker via orthology, IEA based on IL6R (Hsa)
- Irak1 (interleukin-1 receptor-associated kinase 1): implicated via orthology, IEA based on IRAK1 (Hsa)
- Itih4 (inter-alpha-trypsin inhibitor heavy chain 4): marker via orthology, IEA based on ITIH4 (Hsa)
- Jun (Jun proto-oncogene, AP-1 transcription factor subunit): implicated via orthology, IEA based on JUN (Hsa)
- Kir3dl1 (killer cell immunoglobulin like receptor, three Ig domains and long cytoplasmic tail 1): implicated via orthology, IEA based on KIR3DS1 (Hsa)
- LOC120102174 (macrophage migration inhibitory factor-like): implicated via orthology, IEA based on MIF (Hsa)
- Lta (lymphotoxin alpha): implicated via orthology, IEA based on LTA (Hsa)
- Marco (macrophage receptor with collagenous structure): implicated via orthology, IEA based on MARCO (Hsa)
- Mbl2 (mannose binding lectin 2): implicated via orthology, IEA based on MBL2 (Hsa)
- Mif (macrophage migration inhibitory factor): implicated via orthology, IEA based on MIF (Hsa)
- Mif-ps1 (macrophage migration inhibitory factor, pseudogene 1): implicated via orthology, IEA based on MIF (Hsa)
- Mifl2 (macrophage migration inhibitory factor like 2): implicated via orthology, IEA based on MIF (Hsa)
- Mifl3 (macrophage migration inhibitory factor like 3): implicated via orthology, IEA based on MIF (Hsa)
- Mifl4 (macrophage migration inhibitory factor like 4): implicated via orthology, IEA based on MIF (Hsa)
- Mir30a (microRNA 30a): marker via orthology, IEA based on MIR30A (Hsa)
- Nat1 (N-acetyltransferase 1): implicated via orthology, IEA based on NAT2 (Hsa)
- Nat2 (N-acetyltransferase 2): implicated via orthology, IEA based on NAT2 (Hsa)
- Nat3 (N-acetyltransferase 3): implicated via orthology, IEA based on NAT2 (Hsa)
- Nfkbia (NFKB inhibitor alpha): marker via orthology, IEA based on NFKBIA (Hsa)
- Nod2 (nucleotide-binding oligomerization domain containing 2): implicated via orthology, IEA based on NOD2 (Hsa)
- Nos2 (nitric oxide synthase 2): implicated via orthology, IEA based on NOS2 (Hsa)
- Pdcd1 (programmed cell death 1): marker via orthology, IEA based on PDCD1 (Hsa)
- Pdcd1lg2 (programmed cell death 1 ligand 2): marker via orthology, IEA based on PDCD1LG2 (Hsa)
- Plaur (plasminogen activator, urokinase receptor): marker via orthology, IEA based on PLAUR (Hsa)
- Ptgdr2 (prostaglandin D2 receptor 2): marker via orthology, IEA based on PTGDR2 (Hsa)
- Ptpn22 (protein tyrosine phosphatase, non-receptor type 22): implicated via orthology, IEA based on PTPN22 (Hsa)
- RT1-B (RT1 class II, locus B): implicated via orthology, IEA based on HLA-DQB1 (Hsa)
- RT1-Bb (RT1 class II, locus Bb): implicated via orthology, IEA based on HLA-DQB1 (Hsa)
- RT1-Db1 (RT1 class II, locus Db1): implicated via orthology, IEA based on HLA-DRB1 (Hsa)
- RT1-Db2 (RT1 class II, locus Db2): implicated via orthology, IEA based on HLA-DRB1 (Hsa)
- RT1-Hb-ps1 (RT1 class II, locus Hb, pseudogene 1): implicated via orthology, IEA based on HLA-DPB1 (Hsa)
- Sftpa1 (surfactant protein A1): implicated via orthology, IEA based on SFTPA1 (Hsa)
- Slc11a1 (solute carrier family 11 member 1): implicated via orthology, IEA based on SLC11A1 (Hsa)
- Tap1 (transporter 1, ATP binding cassette subfamily B member): implicated via orthology, IEA based on TAP1 (Hsa)
- Tap2 (transporter 2, ATP binding cassette subfamily B member): implicated via orthology, IEA based on TAP2 (Hsa)
- Tlr1 (toll-like receptor 1): implicated via orthology, IEA based on TLR1 (Hsa) | marker via orthology, IEA based on TLR1 (Hsa)
- Tlr10 (toll like receptor 10): implicated via orthology, IEA based on TLR10 (Hsa)
- Tlr2 (toll-like receptor 2): implicated via orthology, IEA based on TLR2 (Hsa) | marker via orthology, IEA based on TLR2 (Hsa)
- Tlr4 (toll-like receptor 4): implicated via orthology, IEA based on TLR4 (Hsa) | marker via orthology, IEA based on TLR4 (Hsa)
- Tlr6 (toll-like receptor 6): implicated via orthology, IEA based on TLR6 (Hsa)
- Tlr8 (toll-like receptor 8): implicated via orthology, IEA based on TLR8 (Hsa)
- Tlr9 (toll-like receptor 9): implicated via orthology, IEA based on TLR9 (Hsa)
- Tnf (tumor necrosis factor): implicated via orthology, IEA based on TNF (Hsa)
- Trem1 (triggering receptor expressed on myeloid cells 1): marker via orthology, IEA based on TREM1 (Hsa)
- Vdr (vitamin D receptor): implicated via orthology, IEA based on VDR (Hsa)

Disease: pulmonary tuberculosis
A tuberculosis that is a contagious disease located in lungs. The infection has symptom fever, has symptom cough, has symptom difficulty in breathing, has symptom inflammatory infiltrations, has symptom formation of tubercles, has symptom caseation, has symptom pleural effusion, and has symptom fibrosis.
Identifier: DOID:2957
Synonyms: Pulmonary Consumption; pulmonary consumptions; Pulmonary Phthises; Pulmonary Phthisis; pulmonary tuberculoses
Parent terms: is a tuberculosis; is a lung disease; is a Respiratory Tract Infections
